# Macrophage, Heart

Organism: Homo sapiens
Source: CellMarker 2.0
Tissue: Heart
Condition: normal

Marker genes (7):
- F4/80: experiment (PMID 32762493, 35113652); review (PMID 34897403)
- TIMD4 (T cell immunoglobulin and mucin domain containing 4): review (PMID 33128959)
- FCGR1A (Fc gamma receptor Ia): experiment (PMID 35113652)
- MRC1 (mannose receptor C-type 1): reported as CD206; experiment (PMID 32762493, 35258704)
- MERTK (MER proto-oncogene, tyrosine kinase): experiment (PMID 35113652); review (PMID 34897403)
- CD68 (CD68 molecule): experiment (PMID 35113652)
- CCR2 (C-C motif chemokine receptor 2): review (PMID 33128959)

Cell Ontology: CL:0000235
Papers: Atrial Myocyte NLRP3/CaMKII Nexus Forms a Substrate for Postoperative Atrial Fibrillation. Circulation research 2020 (PMID 32762493) | Exploring cardiac macrophage heterogeneity in the healthy and diseased myocardium. Current opinion in immunology 2020 (PMID 33128959) | Immune cells in cardiac homeostasis and disease: emerging insights from novel technologies. European heart journal 2021 (PMID 34897403) | CCL17 Aggravates Myocardial Injury by Suppressing Recruitment of Regulatory T Cells. Circulation 2022 (PMID 35113652) | Uncovering the molecular identity of cardiosphere-derived cells (CDCs) by single-cell RNA sequencing. Basic research in cardiology 2022 (PMID 35258704)
